Set: TG(18:1(9Z)/22:6(4Z,7Z,10Z,13Z,16Z,19Z)/20:4(5Z,8Z,11Z,14Z))
Species: Homo sapiens
Database: Harmonizome dataset HMDB Metabolites of Enzymes
Link: http://www.hmdb.ca/metabolites/HMDB50270
Set type: metabolite
Association: protein-metabolite associations by manual literature curation
Measurement: association by literature curation

Genes (34):
SLC27A1, CPT1A, PNPLA4, MOGAT2, LIPF, CES1, PNPLA3, LIPC, CPT1B, CEL, LIPA, P4HB, CD36, LIPE, APOE, MOGAT1, LPL, PNLIP, MTTP, CETP, APOA5, LIPG, APOA4, MGLL, APOB,
DGAT1, PNLIPRP2, PNLIPRP1, APOA1, APOC3, CPT2, MOGAT3, PLB1, DGAT2
